microRNA set: Reperfusion Injury
Species: Homo sapiens
Database: miEAA, MNDR precursor

microRNAs (137):
- hsa-mir-1302-4
- hsa-mir-548a-2
- hsa-mir-125b-2
- hsa-mir-526a-1
- hsa-mir-101-1
- hsa-mir-24-1
- hsa-mir-516b-1
- hsa-mir-513a-2
- hsa-mir-7-2
- hsa-mir-92a-1
- hsa-mir-151a
- hsa-mir-1-2
- hsa-mir-320b-1
- hsa-mir-664a
- hsa-mir-103b-1
- hsa-mir-103a-1
- hsa-mir-3179-1
- hsa-mir-16-2
- hsa-mir-518a-1
- hsa-mir-941-1
- hsa-mir-509-1
- hsa-mir-203a
- hsa-mir-515-2
- hsa-mir-512-1
- hsa-mir-19b-1
- hsa-mir-548a-1
- hsa-mir-7-1
- hsa-mir-133a-1
- hsa-mir-124-3
- hsa-mir-26a-2
- hsa-mir-320d-2
- hsa-mir-103b-2
- hsa-mir-550b-2
- hsa-mir-3130-1
- hsa-mir-550a-3
- hsa-mir-516b-2
- hsa-let-7f-1
- hsa-mir-24-2
- hsa-mir-124-1
- hsa-mir-1302-2
- hsa-mir-514a-1
- hsa-mir-519a-2
- hsa-mir-1-1
- hsa-mir-105-1
- hsa-mir-138-1
- hsa-mir-135a-1
- hsa-mir-1302-7
- hsa-let-7a-3
- hsa-let-7a-2
- hsa-mir-26a-1
- hsa-mir-515-1
- hsa-mir-196a-1
- hsa-mir-550b-1
- hsa-let-7f-2
- hsa-mir-133a-2
- hsa-mir-514a-2
- hsa-mir-1184-1
- hsa-mir-1285-1
- hsa-mir-128-1
- hsa-mir-138-2
- hsa-mir-218-2
- hsa-mir-378d-2
- hsa-mir-218-1
- hsa-mir-181b-2
- hsa-mir-105-2
- hsa-mir-320b-2
- hsa-mir-509-2
- hsa-mir-3179-3
- hsa-mir-19b-2
- hsa-mir-513a-1
- hsa-mir-3130-2
- hsa-mir-92a-2
- hsa-mir-514a-3
- hsa-mir-512-2
- hsa-mir-129-1
- hsa-mir-181a-1
- hsa-mir-153-2
- hsa-mir-519a-1
- hsa-mir-663a
- hsa-mir-129-2
- hsa-mir-1302-6
- hsa-mir-1233-1
- hsa-mir-29b-2
- hsa-mir-548d-1
- hsa-mir-371a
- hsa-mir-518a-2
- hsa-mir-3179-2
- hsa-mir-486-1
- hsa-mir-509-3
- hsa-mir-181a-2
- hsa-mir-521-2
- hsa-mir-378d-1
- hsa-mir-1285-2
- hsa-mir-548a-3
- hsa-mir-516a-2
- hsa-mir-128-2
- hsa-mir-1302-8
- hsa-mir-29b-1
- hsa-mir-7-3
- hsa-mir-30c-2
- hsa-mir-376a-2
- hsa-let-7a-1
- hsa-mir-451a
- hsa-mir-521-1
- hsa-mir-320c-1
- hsa-mir-548d-2
- hsa-mir-196a-2
- hsa-mir-450a-1
- hsa-mir-1233-2
- hsa-mir-1972-1
- hsa-mir-9-1
- hsa-mir-526a-2
- hsa-mir-329-1
- hsa-mir-30c-1
- hsa-mir-153-1
- hsa-mir-1302-1
- hsa-mir-16-1
- hsa-mir-941-3
- hsa-mir-125b-1
- hsa-mir-320d-1
- hsa-mir-329-2
- hsa-mir-550a-2
- hsa-mir-550a-1
- hsa-mir-1302-3
- hsa-mir-320c-2
- hsa-mir-450a-2
- hsa-mir-103a-2
- hsa-mir-135a-2
- hsa-mir-376a-1
- hsa-mir-9-2
- hsa-mir-516a-1
- hsa-mir-941-4
- hsa-mir-1302-5
- hsa-mir-124-2
- hsa-mir-9-3
- hsa-mir-101-2
- hsa-mir-181b-1
